autosomal recessive intellectual developmental disorder 56
Drosophila melanogaster, Alliance of Genome Resources disease annotations

An autosomal recessive intellectual developmental disorder that has material basis in homozygous mutation in the ZC3H14 gene on chromosome 14q31.

Identifier: DOID:0081217
Synonyms: INTELLECTUAL DISABILITY, AUTOSOMAL RECESSIVE 56; Mental Retardation, Autosomal Recessive 56; MRT56; ZC3H14-RELATED CONDITION
Parent terms: is a autosomal recessive intellectual developmental disorder
Evidence codes: IEA electronic annotation

Associated genes (1):
- Nab2 (Nuclear polyadenosine RNA-binding 2): implicated, CEC (Nab2<ex3>) PMID:21734151; CEC (P{GD11745}unspecified) PMID:21734151; CEC (Df(3R)Exel8178|Nab2<ex3>) PMID:21734151 | implicated via orthology, IEA based on ZC3H14 (Hsa)
